Set: Dejerine-Sottas Disease (disorder)
Species: Homo sapiens
Database: Enrichr library DisGeNET
Set type: genes associated with a disease
Resource: https://www.disgenet.org

Genes (91):
AMACR ANPEP BCL3 CALCA CASP3 CBFA2T3 CBLIF CCL11 CCL2 CCNA2 CCNB1 COL2A1 COX6A1 CUX1 CXCL1 CYP4B1 DUSP10 EGLN2 EGR2 ENTPD1 FGD4 FIG4 FOXM1 GARS1 GDAP1
GJB1 GPX2 HLA-A HLA-DRB1 IL10 IL17A IL17D IL18 IL1B IL1RN IL22 IL23A IL4 IL6 ITGA1 ITGAX IVNS1ABP KIF1B KLF5 LGALS14 LMNA LRSAM1 MAD2L1BP MAPK3 MICB
MIR139 MIR150 MMP10 MPO MPZ MTMR2 NDRG1 NEFL NFE2L2 NR0B1 NR4A1 PCNA PILRA PLCE1 PMP22 PRX PTGS2 PTPN11 RAG2 RBM45 RELA RNMT S100A12 S100A9 SBF2
SH3TC2 SLC3A2 SLC7A5 SOCS1 SYT1 TCF7L2 TGFBR2 THY1 TLR2 TLR4 TLR6 TNF TRPM8 TSPO VDR WNK1
